# MP:0002874 decreased hemoglobin content

Organism: Mus musculus
Source: Enrichr library MGI Mammalian Phenotype 2017
Set type: genes associated with a phenotype

Genes (137):
Abca14, Abcc2, Add2, Adgrf5, Aldh3a2, Ank1, Ap4e1, Arhgef4, Asns, Asxl1, Atp4a, Atp6v1b2, B4galt1, C9orf72, Cd47, Cd59a, Chd2, Chordc1, Ciapin1, Clec1b, Cln6, Col4a1, Col4a2, Col4a3, Col4a5,
Comt, Cp, Disc1, Dkc1, Dock10, Dusp3, Eif2b3, Elmod1, Epas1, Epb42, Ercc2, Exoc6, Trf, Fbxo7, Fgfrl1, Fkbp10, Foxp3, Gapdh, Ghrhr, Gna11, Hba, Hba-a1, Hbb, Hbb-b1, Hk1,
Hmox1, Hoxb4, Hprt1, Hyal2, Ikzf1, Il10, Il10rb, Ireb2, Irf8, Itgb3, Jmjd6, Kat14, Kcne2, Kit, Kitl, Klf1, Klf3, Kmt2a, Kmt2e, Lama4, Ldha, Lgmn, Lmo2, Lpin2, Mir144,
Mir146, Mir451a, Mpl, Mtus1, Mysm1, Nagk, Nfe2, Nfe2l2, Nmnat3, Nprl3, Osm, Ostm1, Pdgfb, Picalm, Pik3c2a, Pklr, Polg, Ppp1r15a, Ppp1r15b, Prdx1, Prdx2, Prkab1, Prkag1, Ptch2, Rbm38,
Retreg3, Rhbdf1, RHCE, Rnf10, Rrm2b, Scarf2, Sgpl1, Spp1, Sin3b, Slc11a2, Slc20a1, Slc38a10, Slc40a1, Slc4a1, Slc4a4, Slc7a1, Smap1, Smurf2, Snai2, Sod1, Spta1, Sptb, Steap3, Sytl1, Tal1,
Thrb, THUMPD3-AS1, Tiparp, Tlr4, Tmprss6, Tnip1, Tpi1, Wdr47, Zfp36l2, Zfp950, ZNF205, ZNF275
